Organism: Homo sapiens
Source: RegNetwork

Targets (3):
- MAGEA11 (MAGE family member A11)
- NFKBIB (NFKB inhibitor beta)
- POLR1C (RNA polymerase I and III subunit C)

Regulator: POLR1D (RNA polymerase I and III subunit D)
